# OLIG2 (oligodendrocyte transcription factor 2)

Organism: Homo sapiens
Source: ChEA3 tissue library, upper GI
Content: genes co-expressed with the factor in samples of this tissue

Co-expressed genes (300):
COP1P1, RP11-142L4.3, MYO5BP3, RPL12P24, KCTD9P5, RPL23AP91, KLF3P1, RP11-351E7.2, RP11-463J7.3, P2RX2, RP11-582E3.4, HMGA1P3, AC013267.1, ZNF784, EMBP1, PLEKHA8P1, RPS24P13, SSX13P, RPSAP53, RP11-777B9.4, SLC25A12, RPL3L, RP11-1109M24.13, PCDHA6, RP11-130L8.3,
NOXRED1, SALL3, CCDC177, CLBA1, RNF113A, MTCO1P53, KB-1396H2.2, RP1-191J18.65, PPP1R17, RP11-451M19.2, KCNIP2, USP9YP13, HCRT, RSPH10B2, C11orf97, SLC36A3, PRR18, ASAH2, MEOX1, ZCWPW2, KMO, ATP5F1BP1, ZNF513, OTX1, ZNF90P3,
CCDC13, RBMY2FP, RP11-578O24.2, HRH1, IFT22, CEND1, GREP1, LANCL3, FAM185A, ASPHD2, FBXO16, CRIP3, SLC12A5, MVB12B, RP11-386M24.1, RP3-401D24.1, HCCS, SLC25A4, SORCS1, ANKRD49, THRAP3P1, ERICH6B, MICOS10, WDR7, RP11-182N22.7,
ASB12, ENHO, KATNAL1, PRRT4, GLRA2, NME6, SCGB2A1, RP11-734E19.1, RP11-1079K10.1, SAXO2, RP11-51C14.1, RBM15, OLIG3, ATP1B4, OGDHL, TUBBP8, CITED1, HTR1F, NPM1P8, RP11-49P4.7, RP11-107F6.4, RET, NDUFB4P3, MTND5P28, ISM1,
OR8S1, ISM2, SPIRE1, HES5, ENPEP, RHBDD1, GLOD4, AC087163.2, RIMBP2, RP11-941H19.2, ZDHHC8BP, CACYBPP2, SOX1, EVI5, CD19, TMEM121B, FAM86FP, RBBP8NL, AC006042.8, RP11-629F19.1, APOBEC3H, ACTR8, SLC39A12, SEC14L4, DCAF8L2,
NEFH, CLRN1, F8A1, F13B, BORCS8, PAICSP1, ZZZ3, ZFYVE9P1, GAPDHP70, GOLGA6L1, ZBED8L, MTMR9, C7orf25, HNRNPCP3, CATSPERH, RP11-461G12.2, LSMEM1, CNIH2, RER1, SMYD4, NGF, ZNF276, SUGCT, ACKR2, ANKRD18DP,
TUBBP5, PAX8, SEPTIN7P8, RP13-395E19.4, RP1-130L23.1, HIGD1B, DYNLT4, RP11-460N11.2, SH2D4A, GABRA1, AKR1B10P2, PLEKHS1, ABCA3, PCDH19, CAT, MESP2, SNRPB2, FAM131C, SLC6A15, DRC3, PTCHD1, LDLRAD2, KLHDC9, NEFL, RP11-16F15.2,
LKAAEAR1, CFAP276, FYN, RP11-157L3.11, SLC22A17, LRRTM3, GPX6, MAD2L1BP, LRR1, RP11-486G15.1, CCNE2, MTND4P16, NPY, MYL12AP1, FOXE1, C22orf46P, SLC35B1, CATIP, TEKT1, TUBB2A, ANKRD65, PALM2AKAP2, LRRC43, OPRM1, SORCS3,
NBL1, DCLK3, SMIM22, KIAA0319, CTD-2026G22.1, OR7E162P, MTATP6P1, SLC25A1, SPEF1, RP3-418A9.3, CDK5R1, GRIK3, RP5-1099D15.1, MARCHF1, PLEKHG7, PTOV1, SLC22A7, GSG1, IMMP1L, ZDHHC22, ADGRG7, PHYHIPL, ELOCP33, TSEN2, CAVIN4,
MBLAC2, MTND5P26, PPARGC1A, EPGN, WWP1, NDUFAF8, ABCD4, STYXL1, SRP19, FAIM, CCDC38, TEKT4, SGCA, ENPP6, GOLT1A, AC019109.1, AMER2, RCCD1, KCNJ5, WDR82, SRSF12, C1orf52, ZNF444, TMCO1, SNX12,
IRAK1BP1, RD3, RNF121, DCTPP1, CCL27, MSRA, MAPT, PNLIPRP1, FUT2BP, ZBTB14, ERC2, SYN1, CARMIL3, EEF1GP4, DHODH, GCSHP5, GRPEL2, CORO2B, EFCAB12, PINLYP, NEBL, NTPCR, PLA2G4D, AC245100.1, CPLX2,
AGGF1P8, COX6B1P4, RRP1, TMSB10P2, FRAT1, SLC39A10, CSTF1, GCSH, DNAJC30, TRIM71, RP11-49K24.6, NT5M, TIMM8B, ARPP21, ZNF233, RP11-439L8.2, RPS15AP17, PMP2, TESMIN, IGLON5, C1orf141, GIN1, PON2, ST8SIA3, NDUFA5
